Disease: neurohypophyseal diabetes insipidus
Species: Homo sapiens
Database: Rat Genome Database disease ontology annotations
Description: A central diabetes insipidus that is characterized by polyuria and polydipsia due to a deficiency in vasopressin synthesis and that has material basis in heterozygous mutation in the arginine vasopressin gene (AVP) on chromosome 20p13.
Identifier: DOID:12388
Synonyms: CDI; diabetes insipidus cranial type; Diabetes Insipidus, Neurohypophyseal Type; Diabetes Insipidus Primary Central; Diabetes Insipidus Secondary To Vasopressin Deficiency; Neurogenic Diabetes Insipidus
Parent terms: is a autosomal dominant disease; is a central diabetes insipidus; is a pancreas disease
Evidence codes: EXP inferred from experiment; IAGP association of genotype and phenotype; ISO sequence orthology; ISS sequence or structural similarity

Genes annotated directly (2):
- MAGEL2 (MAGE family member L2): IAGP from ClinVar PMID:25473036
- AVP (arginine vasopressin): EXP from CTD PMID:7057320; IAGP from ClinVar; IAGP from OMIM; 10 more
